telomerase holoenzyme complex assembly (GO:1905323)
Rattus norvegicus, miEAA, GO Annotations indirect mature

microRNAs (1):
rno-miR-1-3p
